# autosomal dominant intellectual developmental disorder 6

Organism: Xenopus tropicalis
Source: Alliance of Genome Resources disease annotations
Evidence codes: IEA electronic annotation

An autosomal dominant intellectual developmental disorder that has material basis in an autosomal dominant mutation of the GRIN2B gene on chromosome 12p13.1.

Associated genes (1):
- grin2b (glutamate receptor, ionotropic, N-methyl D-aspartate 2B): implicated via orthology, IEA based on GRIN2B (Hsa)

Identifier: DOID:0070036
Synonyms: autosomal dominant intellectual developmental disorder 6, with or without seizures; autosomal dominant mental retardation 6; autosomal dominant mental retardation 6, with or without seizures; autosomal dominant non-syndromic intellectual disability 6; INTELLECTUAL DISABILITY, AUTOSOMAL DOMINANT 6; MRD6
Parent terms: is a autosomal dominant intellectual developmental disorder; is a visual epilepsy
